Increased Anti-Nuclear Antigen Antibody Level (MP:0004794)
Mus musculus, Enrichr library KOMP2 Mouse Phenotypes 2022

Set type: genes associated with a phenotype
Resource: https://www.mousephenotype.org/

Genes (10):
- Adgrd1 (adhesion G protein-coupled receptor D1)
- Atxn3 (ataxin 3)
- Cog6 (component of oligomeric golgi complex 6)
- Cxcr2 (C-X-C motif chemokine receptor 2)
- Dcbld2 (discoidin, CUB and LCCL domain containing 2)
- Dclk1 (doublecortin-like kinase 1)
- Dffb (DNA fragmentation factor, beta subunit)
- Spink14 (serine peptidase inhibitor, Kazal type 14)
- Trem1 (triggering receptor expressed on myeloid cells 1)
- Xkrx (XK related, X-linked)
